# BL2569 (C17orf71)

Organism: Homo sapiens
Source: Harmonizome dataset NURSA Protein Complexes
Set type: protein complex
Association: protein-protein complex associations by identification of protein in complex recovered using IP-MS
Measurement: protein complex by immuno-precipitation followed by mass spectrometry

Genes (216):
ACTB ACTC1 ACTG2 ACTL6A AHNAK ALYREF ANXA2 AP2A1 APOE ARFGAP2 ARHGEF2 ATF7 BCAR1 BCAR3 CAPZB CCAR2 CCDC88C CDC5L CHD8 CLASP1 CLASP2 CLCF1 COIL COPZ1 CRBN
CRY1 CRY2 CSTA CYP2W1 DCD DDB1 DDX17 DDX21 DDX24 DDX3Y DDX5 DDX50 DDX51 DDX52 DHX15 DHX9 DIDO1 DKC1 DLAT DMAP1 DSG1 DSP DYNC1H1 EEF1A1 EFTUD2
EIF4A1 EP400 EPC1 EPC2 EXOSC10 EXOSC3 FHL2 FIP1L1 FLG2 FLNA FLNB GCN1 GNL3L GTF3C5 H1-10 H2AZ2 H2BC10 H3C13 HDAC1 HNRNPA1 HNRNPK HNRNPM HNRNPR HNRNPU HP1BP3
HRNR HSP90AA1 HSP90AB1 HSPA1A HSPA1B HSPA1L HSPA2 HSPA5 HSPA6 HSPA8 HSPA9 HSPB1 IKBIP INTS4 JPT2 JUP KCTD21 KHSRP KIF23 LAS1L LCN1 LMNA LRRC10 LYZ MAD1L1
MAGED2 MATR3 MBTD1 MDC1 METTL14 METTL3 MIDEAS MKI67 MRGBP MTHFS MTREX MVP NAA11 NAB2 NAT10 NFKBIZ NHP2 NOLC1 NONO NOP2 NOP56 NOP58 NPM1 NUCLEOLIN NUMA1
PBRM1 PCBP1 PCBP2 PDHX PER1 POLDIP3 POLR1G POLR2E PTBP1 PUF60 PUM1 RAB37 RACGAP1 RBBP4 RBM15 RBM25 RBM26 RBM28 RBM39 RFC1 RFC4 RFC5 RIF1 RPL10A RPL11
RPL13 RPL18 RPL19 RPL31 RPL7 RPL7A RPL8 RPLP0 RPLP1 RPLP2 RPS27A RPS4Y1 RPS8 RRP12 RRP1B RUVBL1 RUVBL2 SAFB SCAF4 SEPTIN9 SERPINA12 SF3B3 SLC4A2 SLTM SMARCC2
SMG1 SMG8 SMG9 SPATS2L SRP14 SYNCRIP TARDBP TBL3 TCF25 TCOF1 TFCP2 TFCP2L1 TOP1 TOP2A TOP2B TPR TRIM21 TRIM28 TRMT6 TRMT61A TRRAP TUBA1B TUBA1C TUBA3E TUBB
TUBB2A TUBB3 TUBB4B TUBB6 TUBB7P UBC UBP1 UBQLN1 VCP VPS72 WDR18 WTAP YEATS4 ZBTB24 ZC3H18 ZFHX4
